# cell wall polysaccharide biosynthetic process

Organism: Arabidopsis thaliana
Source: Gene Ontology annotations
Aspect: biological process
Evidence codes: IBA biological aspect of ancestor

The chemical reactions and pathways resulting in the formation of a polysaccharide destined to form part of a cell wall.

Genes annotated directly: involved in, IBA (5):
AT1G11990, AT1G29200, AT1G62330, AT4G24530, AT5G65470

Further genes annotated to more specific terms (80):
- GAUT14 (galacturonosyltransferase 14)
- UXS5 (UDP-XYL synthase 5)
- RWA1 (O-acetyltransferase family protein)
- PGSIP2 (plant glycogenin-like starch initiation protein 2)
- RWA2 (O-acetyltransferase family protein)
- ESK1 (trichome birefringence-like protein (DUF828))
- PGSIP5 (plant glycogenin-like starch initiation protein 5)
- AT1G71690 (glucuronoxylan 4-O-methyltransferase-like protein (DUF579))
- TBL31 (trichome birefringence-like protein (DUF828))
- COB (COBRA-like extracellular glycosyl-phosphatidyl inositol-anchored protein family)
- COBL6 (COBRA-like protein 6 precursor)
- AT3G26370 (O-fucosyltransferase family protein)
- GUT2 (Exostosin family protein)
- TBL3 (trichome birefringence-like protein (DUF828))
- AT2G18840 (Integral membrane Yip1 family protein)
- GAUT11 (galacturonosyltransferase 11)
- COBL2 (COBRA-like protein 2 precursor)
- COBL7 (COBRA-like protein-7 precursor)
- COBL1 (COBRA-like protein 1 precursor)
- IRX9 (Nucleotide-diphospho-sugar transferases superfamily protein)
- MSR1 (O-fucosyltransferase family protein)
- QUA1 (Nucleotide-diphospho-sugar transferases superfamily protein)
- TBL33 (TRICHOME BIREFRINGENCE-LIKE 33)
- IRX15 (IRREGULAR XYLEM protein (DUF579))
- AT4G30260 (Integral membrane Yip1 family protein)
- RWP1 (HXXXD-type acyl-transferase family protein)
- AT2G15440 (polysaccharide biosynthesis protein (DUF579))
- IRX9-L (Nucleotide-diphospho-sugar transferases superfamily protein)
- IRX14-L (Nucleotide-diphospho-sugar transferases superfamily protein)
- AT1G28240 (strawberry notch protein (DUF616))
- SYP61 (syntaxin of plants 61)
- TBL14 (TRICHOME BIREFRINGENCE-LIKE 14)
- TBL32 (TRICHOME BIREFRINGENCE-LIKE 32)
- COBL8 (COBRA-like protein 8 precursor)
- PGSIP3 (plant glycogenin-like starch initiation protein 3)
- SHV2 (COBRA-like extracellular glycosyl-phosphatidyl inositol-anchored protein family)
- CSI1 (binding protein)
- FRA8 (Exostosin family protein)
- GAUT12 (galacturonosyltransferase 12)
- GAUT2 (galacturonosyltransferase-like protein)
- AT1G68470 (Exostosin family protein)
- TBL16 (TRICHOME BIREFRINGENCE-LIKE 16)
- GAUT13 (galacturonosyltransferase 13)
- IRX15-L (IRREGULAR XYLEM protein (DUF579))
- TBL34 (TRICHOME BIREFRINGENCE-LIKE 34)
- AT4G24910 (glucuronoxylan 4-O-methyltransferase-like protein (DUF579))
- GXMT1 (glucuronoxylan 4-O-methyltransferase-like protein (DUF579))
- RGXT1 (rhamnogalacturonan xylosyltransferase 1)
- AT1G77460 (CELLULOSE SYNTHASE INTERACTIVE 3)
- AT1G44120 (CELLULOSE SYNTHASE INTERACTIVE 2)
- PGSIP4 (plant glycogenin-like starch initiation protein 4)
- GUT1 (Exostosin family protein)
- IRX14 (Nucleotide-diphospho-sugar transferases superfamily protein)
- RAB6A (Ras-related small GTP-binding family protein)
- RWA3 (O-acetyltransferase family protein)
- AT3G57420 (transmembrane protein, putative (DUF288))
- GXM3 (glucuronoxylan 4-O-methyltransferase-like protein (DUF579))
- COBL5 (COBRA-like protein 5 precursor)
- RGXT3 (RhamnoGalacturonan specific Xylosyltransferase 1)
- F8H (glucuronoxylan glucuronosyltransferase, putative)
- TBL15 (TRICHOME BIREFRINGENCE-LIKE 15)
- AT2G41770 (transmembrane protein, putative (DUF288))
- IRX6 (COBRA-like extracellular glycosyl-phosphatidyl inositol-anchored protein family)
- TBL35 (TRICHOME BIREFRINGENCE-LIKE 35)
- PGSIP1 (plant glycogenin-like starch initiation protein 1)
- PARVUS (Nucleotide-diphospho-sugar transferases superfamily protein)
- MSR2 (O-fucosyltransferase family protein)
- AT2G32580 (transmembrane protein, putative (DUF1068))
- RWA4 (O-acetyltransferase family protein)
- GAUT1 (galacturonosyltransferase 1)
- AtkdsA1 (Aldolase-type TIM barrel family protein)
- MGP4 (Nucleotide-diphospho-sugar transferase family protein)
- AT3G03210 (Pmr5/Cas1p GDSL/SGNH-like acyl-esterase family protein)
- AT1G67330 (glucuronoxylan 4-O-methyltransferase-like protein (DUF579))
- GXM2 (glucuronoxylan 4-O-methyltransferase-like protein (DUF579))
- ATKDSA2 (Aldolase superfamily protein)
- UXS3 (UDP-glucuronic acid decarboxylase 3)
- AT1G27930 (glucuronoxylan 4-O-methyltransferase-like protein (DUF579))
- TSD2 (S-adenosyl-L-methionine-dependent methyltransferases superfamily protein)
- RGXT2 (rhamnogalacturonan xylosyltransferase 2)

Identifier: GO:0070592
Synonyms: cell wall polysaccharide anabolism; cell wall polysaccharide biosynthesis; cell wall polysaccharide synthesis
Parent terms: is a polysaccharide biosynthetic process; is a cell wall polysaccharide metabolic process; is a cell wall macromolecule biosynthetic process
Child terms with annotated genes: rhamnogalacturonan I biosynthetic process (3); cell wall beta-glucan biosynthetic process (18); xylan biosynthetic process (43); mannan biosynthetic process (2); cell wall pectin biosynthetic process (17)
